GO term: soluble NSF attachment protein activity
Species: Xenopus tropicalis
Database: Gene Ontology annotations
Description: Binding to both N-ethylmaleimide-sensitive fusion protein (NSF) and a cis-SNARE complex (i.e. a SNARE complex in which all proteins are associated with the same membrane) and increasing the ATPase activity of NSF, thereby allowing ATP hydrolysis by NSF to disassemble the cis-SNARE complex.
Identifier: GO:0005483
Synonyms: SNAP
Parent terms: is a protein-macromolecule adaptor activity
Aspect: molecular function
Evidence codes: IBA biological aspect of ancestor

Genes annotated directly (3):
- napb (NSF attachment protein beta): enables, IBA
- napa (NSF attachment protein alpha): enables, IBA
- napg (N-ethylmaleimide-sensitive factor attachment protein, gamma): enables, IBA
